Organism: Homo sapiens
Source: DSigDB
Evidence: PubChem bioassay activity

Targets (1):
- ALDH1A1 (aldehyde dehydrogenase 1 family member A1): Potency 31.6228 uM

Compound: 2-TERT-BUTYLPHENOL
